# Keshan disease

Organism: Rattus norvegicus
Source: Alliance of Genome Resources disease annotations
Evidence codes: IEA electronic annotation

A nutritional deficiency that is disease characterized by a cardiomyopathy secondary to selenium deficiency.

Associated genes (6):
- Cyp1a1 (cytochrome P450, family 1, subfamily a, polypeptide 1): marker via orthology, IEA based on CYP1A1 (Hsa)
- Gpx1 (glutathione peroxidase 1): implicated via orthology, IEA based on GPX1 (Hsa)
- Cyp2c55 (cytochrome P450, family 2, subfamily c, polypeptide 55): marker via orthology, IEA based on CYP2C19 (Hsa)
- Cyp2c24 (cytochrome P450, family 2, subfamily c, polypeptide 24): marker via orthology, IEA based on CYP2C19 (Hsa)
- Cyp2c6 (cytochrome P450, family 2, subfamily C, polypeptide 6): marker via orthology, IEA based on CYP2C19 (Hsa)
- Cyp2c66 (cytochrome P450, family 2, subfamily c, polypeptide 66): marker via orthology, IEA based on CYP2C19 (Hsa)

Identifier: DOID:0050083
Parent terms: is a cardiomyopathy; is a nutritional deficiency disease; is a Enterovirus Infections
